Organism: Homo sapiens
Source: Gene Ontology annotations
Aspect: biological process
Evidence codes: IEA electronic annotation; IGI genetic interaction

Genes annotated directly (2):
- INHA (inhibin subunit alpha): involved in, IEA
- INHBA (inhibin subunit beta A): involved in, IGI with UniProtKB:Q04999 PMID:10932194

Further genes annotated to more specific terms (2):
INHBB, LEP

GO term: regulation of follicle-stimulating hormone secretion
Any process that modulates the frequency, rate or extent of the regulated release of follicle-stimulating hormone.
Identifier: GO:0046880
Synonyms: regulation of follicle stimulating hormone secretion; regulation of FSH secretion
Parent terms: is a regulation of gonadotropin secretion
Regulates: regulates follicle-stimulating hormone secretion
Child terms with annotated genes: positive regulation of follicle-stimulating hormone secretion (4); negative regulation of follicle-stimulating hormone secretion (3)
